ZNF615 (zinc finger protein 615)
Homo sapiens, ChEA3 tissue library, all tissues

Content: genes co-expressed with the factor in samples of this tissue

Co-expressed genes (300):
MOB3B, MPPED2, SMARCAD1, ADAM18, ZNF354C, ARRDC3, ZNF404, CCDC18, BORA, CCND2, MTND1P32, ANGPTL1, PPIL3, FBXO42, DUTP2, MMS22L, RP11-437B10.1, CWC22, MCC, RP11-744K17.8, ZBTB10, MIR1915HG, ZNF567, ZNF737, RANBP6,
STOX2, SUGT1P1, GABPB2, ATRX, PHIP, EIF4EP1, GLI3, RP11-562I5.2, RP11-801G16.2, ERICH6B, EDEM3, POLK, SRFBP1, LZTFL1, RTKN2, ZNF736, KAT6B, DMRT3, FOXG1, KLK2, C18orf54, CALM2, AMN1, ARID2, LRIG2,
STX8P1, RP11-136C24.3, ZNF396, FATE1, ZNF260, MAP4K5, FAM182B, SUGT1, SRGAP2B, NSUN6, CFL1P1, TRGV9, SKIC3, ZNF626, RSPRY1, C3orf70, TULP2, ZNF675, SHPRH, SMC3, HOMER2, TDRD1, RANBP17, ETNK1, UBXN7,
COL9A1, DOP1B, ANKRD20A5P, PARP11, STON2, LDHAL6CP, EEF1A1P25, RALGAPA1P1, HSF2, NKX3-1, KCNV1, CRYZL1, RPGRIP1L, AGO1, PIGK, BAZ2B, RBM25, GALR1, DCTN4, ZNF529, FBXO45, PTBP2, CABP4, FUNDC1, FCF1P7,
ZNF33A, ATP5MC1P4, RFFL, ANKRD10, RP11-551L14.4, ZNF253, RP11-268I9.1, NR2E1, ACP3, TEX12, ATOSA, METTL18, MED21, MDM4, ZMYM4, KMT2E, SRSF3, B3GAT2, PTPRZ1, SLC15A2, SMC2, PPM1E, SLC39A9, ZNF254, ASPM,
VPS13B, AC244489.1, SKIDA1, XRCC4, MATR3, ZNF730, TMEM67, ZNF347, LINC02898, ORC4, DMXL1, SLFN12L, CTD-2192J16.17, CEP192, KIF23, PLEKHA5, ANKRD12, TRIM59, DOK5, VSX1, PCDHA4, ZNF614, GAS2L3, CCDC90B, ZNF430,
TTC6, NEDD4L, CDNF, OR7E162P, CCDC150, ADGRB3, SLC16A14, HCAR1, ZNF382, FAM227A, SPDYA, KCNG4, ZNF232, SHCBP1L, SLC1A6, MIX23P3, CTC-281F24.3, TTC3P1, SMCO3, DHTKD1, RP5-935K16.2, SPATA17, TASOR, CLK4, OLA1P3,
ACBD7, ZNF124, LHFPL5, PABIR3, DNTTIP2, ZNF235, EFCAB6, SIM2, TMEM132B, CCNB2, CITED1, SHISA9, CFAP69, WDR35, SYNE2, CCDC144BP, ARMCX5, RP11-492I2.1, ZNF286A, CBR4, IFNW1, TPH2, RP11-178D12.2, GSTA4, SCRG1,
CREB1, BARD1, AC092881.1, INTU, RP11-271K11.5, AR, RP11-401N16.2, FANCL, HTN1, ZDHHC13, SLC22A25, PATJ, RP11-507M3.1, BANP, WDFY3, CREB5, TPTE2P1, ZNF280D, STAG3L4, ZNF519, SEPTIN7, RPAP2, SPATA6L, FCF1P2, RP11-113D6.10,
ZNG1F, ZNF738, ARL6IP6, BMPR1B, CENPL, ZNF772, CLN5, MRPL42, TFAP2C, RP11-307A17.2, CDK19, RGPD5, ZNF624, PCDHA10, ZNF214, AC068533.7, ZNF549, SALL3, RRN3P1, ZNF544, RP11-490K7.4, EPHA3, RP11-453N18.1, FSIP2, ZNF570,
ZNF793, RP11-956A19.1, CLK1, FSD1L, ARHGAP11B, C1QTNF9, RP11-454F8.2, ZNF826P, ZNF471, CTD-2651B20.4, EPB41L4A, FAM117B, CEP95, CSTF1, TUT4, RP11-231E6.3, STK31, NME9, MIPOL1, GAN, ZNF883, SYNC, FGD4, ASB3, PMS2P6,
ZNF480, ZNF709, RP11-455G16.1, RAB11FIP2, CTD-2311M21.2, TAS2R4, CKAP2L, RPL21P134, ZNF660, ZNF543, N4BP2L2, ZNF234, WDR47, MNAT1, HERC5, SOX11, AP006285.1, AP006285.2, HRK, PDXDC2P, ZNF34, FRK, LINC00680, CDH12, MYNN
